# HIST1H2BJ

Organism: Homo sapiens
Source: miEAA, miRTarBase mature

microRNAs (72):
hsa-miR-302d-3p hsa-miR-3176 hsa-miR-212-5p hsa-miR-31-5p hsa-miR-98-5p hsa-miR-6727-3p hsa-miR-562 hsa-miR-4284 hsa-miR-520g-3p hsa-miR-520e-3p hsa-miR-520b-3p hsa-miR-320b hsa-miR-6744-3p hsa-miR-3922-3p hsa-miR-5695 hsa-miR-526b-3p hsa-miR-4722-3p hsa-miR-6764-5p hsa-miR-5589-5p hsa-miR-4312 hsa-miR-4757-5p hsa-miR-302e hsa-miR-373-3p hsa-miR-512-3p hsa-miR-106a-5p
hsa-miR-6840-3p hsa-miR-519d-3p hsa-miR-5697 hsa-miR-4726-3p hsa-miR-520a-3p hsa-miR-6747-3p hsa-miR-24-3p hsa-miR-520d-3p hsa-miR-4435 hsa-miR-302b-3p hsa-miR-4755-3p hsa-miR-106b-5p hsa-miR-498-5p hsa-miR-615-3p hsa-miR-3190-5p hsa-miR-6778-3p hsa-miR-93-5p hsa-miR-338-3p hsa-miR-1228-3p hsa-miR-320a-3p hsa-miR-520c-3p hsa-miR-302c-3p hsa-miR-4304 hsa-miR-20b-5p hsa-miR-4530
hsa-miR-4731-5p hsa-miR-1281 hsa-miR-17-5p hsa-miR-372-3p hsa-miR-150-5p hsa-miR-3691-3p hsa-miR-138-5p hsa-miR-652-3p hsa-miR-186-3p hsa-miR-1915-3p hsa-miR-5693 hsa-miR-20a-5p hsa-miR-302a-3p hsa-miR-129-5p hsa-miR-342-3p hsa-miR-186-5p hsa-miR-4279 hsa-miR-1976 hsa-miR-4267 hsa-miR-34a-5p hsa-miR-520h hsa-miR-6878-3p
